muscle filament sliding
Homo sapiens, Harmonizome dataset GO Biological Process Annotations 2015

The sliding of actin thin filaments and myosin thick filaments past each other in muscle contraction. This involves a process of interaction of myosin located on a thick filament with actin located on a thin filament. During this process ATP is split and forces are generated. (Gene Ontology, GO_0030049)

Link: http://amigo.geneontology.org/amigo/term/GO:0030049
Set type: biological process

Genes (38):
ACTA1, ACTC1, ACTN2, ACTN3, DES, DMD, MYBPC1, MYBPC2, MYBPC3, MYH2, MYH3, MYH4, MYH6, MYH7, MYH8, MYL1, MYL2, MYL3, MYL4, MYL6, MYL6B, NEB, TCAP, TMOD1, TNNC1,
TNNC2, TNNI1, TNNI2, TNNI3, TNNT1, TNNT2, TNNT3, TPM1, TPM2, TPM3, TPM4, TTN, VIM
